# oral epithelium

Organism: Homo sapiens
Source: Harmonizome dataset TISSUES Text-mining Tissue Protein Expression Evidence Scores
Set type: tissue
Association: protein-tissue associations from automated text-mining of biomedical literature
Measurement: association by text-mining

The epithelial covering of the oral mucosa. Composed of stratified squamous epithelium of varying thickness and varying degrees of keratinization. (BRENDA Tissue and Enzyme Source Ontology, BTO_0001775)

Genes (317):
DEFB4A, TP53, KRT4, KRT13, IVL, SPATS2, WDR91, CDH1, FLG, KRT14, CXCL8, PCNA, RBMX, PAX9, PRTFDC1, KRT19, CCND1, MSX1, CDKN2A, SHH, BMP4, DSG1, KRT1, SLPI, FN1,
EGFR, DEFB103B, KRT33A, PITX2, DSG3, TLR2, STYK1, TLR4, MSX2, CD44, KRT5, AMELY, AMELX, TGFB3, PGLYRP1, SNAPC1, CAMP, CLDN15, IL1A, MMP9, F2RL1, NOD1, TGFB1, CA9, DEFB103A,
MPEG1, KRT10, KRT3, SIK1, DSPP, MMP2, CASP3, SOSTDC1, TGM3, GAS1, FGF7, AMBN, PTGS2, TERT, PABPN1, PRTN3, CD24, KRT8, ICAM1, ANXA1, PRTG, DEFB1, NOD2, IPO4, S100A7,
SPRR1B, CDH2, MIR137, PI16, OCLN, RPS23, MNX1, TNC, MKI67, PIK3R4, CYP1B1, ITGB4, BARX1, ZBTB18, SYCP2, MMP28, RAD51AP1, LIMD1, ST14, PKP1, MMP1, IL17RE, GNAT3, CCL5, PLXNB3,
FGF8, ITGB8, FHIT, ITGB6, SDC1, IL1B, CDKN1A, FANCM, ADSL, KRT16, LGALS7B, HRAS, ITGB7, CLDN4, LOC102724852, WNT10B, HBD, FOSL1, STATH, SPG7, SFN, RNASE7, EXOSC10, DSP, UPK2,
MDM2, KRT15, CYP1A1, DSC2, TJP2, MIR363, KRT7, PDCL3, S100A8, GMNN, CCL20, IL6, TIMP2, MGST1, TGFBR2, RB1, BAX, WNT6, JAG2, SLURP1, ELANE, WNT3, FANCI, GJA1, MT4,
IRF6, BIRC5, DCN, PDPN, LORICRIN, CCL2, SH2D2A, GRHL3, FGF4, RAC1, CCL17, SMAD2, DSG2, BSG, KRT6B, HBB, PLXNC1, KITLG, NR1I2, KEAP1, RUNX3, SPRR3, FGF1, GPRC5A, TJP1,
MMP3, PLXNB2, IFI44, FGFR2, SPRR1A, BRIP1, ADH5, RFC2, GP5, S100A9, MCM2, PARD3, KRT2, ODAM, EPCAM, CD4, RAC3, CSF2, FOS, TNF, AMTN, PSMD10, ACP3, NGFR, GSTT4,
MALT1, GSTT1, CD79A, TGFBR1, LGALS1, ALPG, ERBB2, ALPL, ALPP, RFC5, SKAP2, CDKN3, SMAD4, ITGB2, F11R, SEBOX, MYD88, HSPA4, MUC1, BCL2, ITGB1, RAD17, TREM1, ARX, FGF10,
OFD1, SERPINB5, MCM5, LHX8, MMP7, DEFB104B, DSC1, GP6, RBM3, BPIFA1, NFYB, MTNR1A, SDC2, RRAS2, CST4, CD46, TRAF4, TUFT1, CCNB1, ALOX5, MCM7, PGA3, PGA4, USP18, WWTR1,
PAK4, CLEC6A, TIMP1, ANXA2, LTF, COL1A1, ETS1, TLR3, TJP3, LGALS7, MKNK1, SRY, NANOG, PDCD5, ALDH1A3, MAP2K3, BAG1, DNTT, SMO, LBP, XCR1, SKP2, CASP14, ITGB3, GSTM1,
XCL1, PIM3, CIDEC, LAMC2, ELF5, CACNA1C, CCR5, ITGA6, EIF4B, MTHFR, IL17C, LY96, BCAM, KRT12, LOX, MTRR, HLA-DQA2, MUC7, CA6, HLA-DQA1, HHAT, PIM2, CXCR1, OR6C2, ABCG2,
AREG, HSD17B2, GALR1, FLOT1, HRG, NEO1, JUN, TP53INP1, TRPV2, DCC, OPRK1, PRDM1, WNK1, LGALS3BP, MEF2A, NMS, CYP24A1
